# enoxaparin pharmacodynamics pathway

Organism: Rattus norvegicus
Source: Rat Genome Database Pathway Ontology annotations
Evidence codes: ISO sequence orthology

The pathway of enoxaparin-target interaction and of the biochemical or physiological responses to drug. Enoxaparin is a low molecular weight heparin derivative anticoagulant that binds to and activates the thrombin inhibitor antithrombin III (AT). Genetic variations can cause differences in the response of the organism to the drug.

Genes annotated directly: ISO from SMPDB (21):
- F9 (coagulation factor IX)
- Ggcx (gamma-glutamyl carboxylase)
- Plat (plasminogen activator, tissue type)
- F13a1 (coagulation factor XIII A1 chain)
- Serpinc1 (serpin family C member 1)
- F5 (coagulation factor V)
- Fga (fibrinogen alpha chain)
- F3 (coagulation factor III, tissue factor)
- F2 (coagulation factor II, thrombin)
- F12 (coagulation factor XII)
- F7 (coagulation factor VII)
- F10 (coagulation factor X)
- Fgb (fibrinogen beta chain)
- Fgg (fibrinogen gamma chain)
- Klkb1 (kallikrein B1)
- F8 (coagulation factor VIII)
- F11 (coagulation factor XI)
- Col1a1 (collagen type I alpha 1 chain)
- Plg (plasminogen)
- Vkorc1 (vitamin K epoxide reductase complex, subunit 1)
- F13b (coagulation factor XIII B chain)

Identifier: PW:0002332
Parent terms: is a enoxaparin drug pathway
